Compound: CASPASE-3 INHIBITOR I
Species: Homo sapiens
Database: Probes & Drugs

Targets (4):
- CASP3 (caspase 3): biochemical pActivity 7.68
- CASP8 (caspase 8): biochemical pActivity 6.89
- CASP7 (caspase 7): biochemical pActivity 8.07
- CASP1 (caspase 1): biochemical pActivity 7.23
